Disease: hereditary spastic paraplegia 89
Species: Rattus norvegicus
Database: Rat Genome Database disease ontology annotations
Description: A hereditary spastic paraplegia characterized by infantile or early childhood onset of lower limb spasticity that has material basis in homozygous mutation in the AMFR gene on chromosome 16q13.
Identifier: DOID:0070458
Synonyms: autosomal recessive spastic paraplegia 89; SPG89
Parent terms: is a autosomal recessive disease; is a hereditary spastic paraplegia
Evidence codes: ISO sequence orthology

Genes annotated directly (1):
- Amfr (autocrine motility factor receptor): ISO from OMIM; ISO from ClinVar PMID:25741868
